Coronary Heart Disease
Homo sapiens, Harmonizome dataset DisGeNET Gene-Disease Associations

Link: https://www.disgenet.org/browser/0/1/0/C0010068
Set type: disease
Association: gene-disease associations curated from genetic association studies
Measurement: genetic association by data aggregation from genome-wide association and other genetic association studies

Genes (1427):
IRS1, ACSS2, TNFRSF13C, PLN, TAB2, CREG1, CYP2R1, KDM3A, GCK, SVEP1, MAP3K8, TET2, BAZ1B, NOX5, MPZL2, FNDC1, MGAM, RTRAF, ACTB, ACR, ZNF208, THOC1, SOCS1, CTH, KIF12,
MYLIP, CYP2C9, AQP5, CDKN2A, NEUROD1, MGP, HP, GET1, GPIHBP1, TIMP1, PARP2, RCE1, GLI3, EFNA5, ADRB1, TCF21, ANXA2, CRP, SCAI, KLF5, SLC2A3, S100A1, DLL4, CFTR, FOXM1,
PTPRT, DUS2, MMP7, KIDINS220, CYP21A2, CSK, HLA-G, ICAM1, CENPK, RFX1, TERF1, ALPL, LEFTY1, TNFRSF11B, KCNJ8, HSPA1B, CACNA1C, MTR, GRHL1, USP9Y, ACACA, CMSS1, FRZB, CAT, STK32B,
GCLM, ACTC1, AKR1A1, PGF, EIF2B5, FRMD5, SIRT3, ADRA2A, CACUL1, APEX1, SREBF2, HAND1, MYL12A, NCAM1, ALB, TNFAIP3, ISL1, BCL2, CSF3, PHOX2B, CNNM2, NES, MUC16, DBP, KLF15,
CCL17, DIAPH3, PKP2, TNFRSF1B, GABBR1, DLC1, DPP4, SIRT4, BMP4, IL34, ARSD, PNPLA3, SETD7, TAS2R38, RLN1, TBX20, BMPR1A, RBM45, DDAH1, THBS2, FASLG, NOS2, B3GAT1, CKMT2, AQP6,
IL6R, EARS2, EXTL3, SHBG, LPAR1, GCLC, WNK1, S100A9, LTB, ESYT3, IL22, LBP, ACP1, SOAT2, ZFPM2, SMC1A, BTNL2, C3AR1, GPT, ITPR3, ADH1A, EIF3M, CLEC1B, LPCAT3, DOCK7,
ANGPTL2, JCAD, PDE3B, APOA1, ASIP, MTHFD1L, NAA25, ARSA, APOC4, LCN2, MMP1, MET, ECE1, DNAH11, TSPAN8, CR1, PDSS1, IL7, TMEM94, AOPEP, LOX, GLP1R, ALOX15B, BCAP29, LMOD1,
SELPLG, SLC33A1, METRNL, FSD1, EPHX2, MT-CO2, SMAD2, GUCY1A1, BMPR2, TNFSF4, GLI1, RBL2, NRG4, AMFR, FN1, OR13G1, KRT8, MMAB, FCN3, CALCA, TMSB4X, CUX2, DNAH8, GPR162, TRAF3,
CPE, KLHL29, KIF22, AR, IGFBP7, APOC3, IL18BP, MCFD2, DNTT, PSMA6, NPFFR2, SCO2, FCGR1A, PLA2G15, TNFSF13, DNAAF1, FHIT, IRF2BP2, MYO6, IRF8, CMTM5, ACKR2, HMGB1, VLDLR, RNF130,
RPA1, GLCCI1, CYP2B6, SLC52A2, MIB1, RARRES2, FSD1L, ASPA, SFRP4, HSPA4, ATM, ROS1, TAMM41, ADAMTS1, VEGFC, CERT1, SENP1, ASPM, ETS1, EZH2, TADA2A, NFE2L2, ZFHX3, MYL7, CCL19,
NR1I2, RNF41, TRIO, EBF1, GP1BA, MIA, ATP4B, PITX2, SLC7A13, BCOR, F10, BMI1, CD276, CYP27A1, GRIK4, CD40, MYH6, ACAT2, ADA, RELA, SOST, FAAH, CES2, OGDH, MMRN1,
NOTCH2, AVP, FOXO1, CHRNB4, ADAM33, DHFR, SAP30L, CD69, COL4A1, CXCL10, SCN5A, EBI3, GLT1D1, VAMP8, RENBP, MPI, CELSR2, HOMEZ, TRIB1, MMP8, SRC, HDAC1, BTN2A1, QRSL1, RETN,
KLLN, OSR1, ATP6AP2, POU2F3, GREM1, TGFB1, OLR1, MYZAP, KL, TCP1, LYPD4, SCAP, IL18R1, PLAT, ZNF831, CRELD1, FLT1, MC4R, VWF, GSTT1, AGT, ADAM11, FGF19, ABCC9, NOX4,
STX18, LTA, SMAD1, SERPINC1, MAP3K11, NDUFAB1, TCN2, HMGB2, COL4A2, APOC2, CRH, MVP, MAG, MRTFA, CSF2, RYR3, EHD3, MMP13, ALDH1A2, CDKAL1, ARIH1, RCAN1, INS, UCP2, NOS1AP,
CNR1, PLAU, SOX7, SLC12A3, P4HB, OSGEP, CHD1L, LRP6, SERPINA5, STAT5A, NLRC5, GRK5, PIK3C2A, RAC1, BTN2A2, ZNF217, BHMT, SERPINE1, F2, ADAMTS4, WDR12, MPO, CASR, ELANE, CCR2,
CXCL12, EPHX1, HNRNPA1, ESM1, MUCL3, NDUFS2, DNAJC5B, CCL2, IGFBP3, BSND, CYBA, MEPE, PPARA, SERPINA12, TBC1D9, UMOD, DPEP2, TNFSF10, TYMS, TOMM5, BMS1, DMBT1, MAML3, ST6GALNAC5, F11,
IL27, HECTD4, DNMT1, ATG5, HPCAL1, CD74, PCDHA9, SLCO6A1, CHI3L1, TBPL1, ERFE, ADA2, RTEL1, SERPINA9, SELP, PCLAF, MLXIPL, CHRNA3, SSB, MIA3, SELENOS, TBL1Y, CX3CL1, CA2, MECOM,
CHD2, DEFA1, GAS6, PPARG, TM7SF2, TAS2R50, LAG3, PALLD, SLC12A9, TRIM21, IGF1, TLR8, HAL, YOD1, TRPS1, IRS2, CXCR6, IL10, WNT16, SRSF1, PLG, LEPR, NAF1, GP6, COL18A1,
EGR1, HHIPL1, SPG7, MT2A, CCL22, PRDM10, SMUG1, ITGB3, LMBR1, DECR1, MYBPC3, HSPB3, NDST4, ACADS, OPN1LW, CRLF2, F9, BGLAP, CCR7, LSS, SUMO4, FGFR4, NADSYN1, ILK, CPA3,
CYP1B1, MFN2, CFC1, NEXN, GSTM1, AGER, KCNJ11, FETUB, HLA-DRB5, POSTN, TSLP, CD40LG, ARL2BP, COMP, GC, EGR3, PPIC, STK11, PSMD4, CMA1, PLB1, ANGPTL4, KANSL1, IL5, LMNA,
SH2B3, IGFBP1, C1QTNF12, NNMT, CCDC92, AIDA, F12, ATP2B2, DSCAM, C1QBP, CDH13, MICOS10-NBL1, TP53BP1, NIPBL, CDK18, NKX2-6, IGF2, PCSK1, PADI1, NOD1, ABCB6, GART, PALD1, DEFA3, SCD,
POR, PON2, THPO, PROCR, IL33, BRAP, GABPA, GFAP, SNRNP70, APOA4, TMEM54, AS3MT, ACHE, MYL2, VDR, PLAGL1, LCAT, LRP2, ITGAM, ACCS, HDAC9, ZIC3, GPX3, PRKCE, NXT1,
CYP11B2, KIAA0319, UGT1A1, IL17D, AGBL2, PMPCA, CAP1, THRA, WNT5A, COX8A, HCAR2, GSTP1, GAPDH, FGB, CALCR, GLUL, GGTLC3, SPP1, SERPINE2, PON1, CCR5, SLC2A9, GATA6, APOC1, SCN7A,
BRINP3, MT1B, SOCS3, MTARC2, ALOX5, AGO2, TBX18, ANGPTL8, ZNF627, NAGLU, MEF2C, AXIN2, SLC6A4, CYP4A11, BHMT2, GATA5, FTO, AICDA, ADRA2B, IFNGR2, CYP7A1, IL15RA, GOLGA6A, CACNB2, FCGR3A,
IGF1R, LRP1, EGF, TNFRSF4, COMT, CPS1, NT5E, RYR2, ADH1B, ACKR3, C5AR2, POLR1H, SKIC2, RIPK4, POU5F1, CX3CR1, QKI, DUOX2, SGCD, RAPGEF5, C1QL3, AHR, THBD, BCAR1, CTNNA3,
KNG1, SIK3, GPX1, IL37, ERCC5, THBS4, PEAR1, ACTN2, ITLN1, BSG, CCN4, APOB, FABP2, F2R, CASZ1, GABRB1, PPARGC1A, LCE1A, TNNT1, SESN2, GH1, FCN2, ZBTB21, ADIPOR2, ADARB1,
YAP1, ESR1, CYBB, LOC102724560, CXCL9, GCKR, CTNNB1, HIF1A, TES, COL1A1, FOXO3, GORASP1, ADD1, IGFBP4, IL6, FCGR3B, CETP, ABL1, CYP2C8, IL1RN, GSTA1, ERCC2, RFC1, ZGLP1, SLC25A20,
WNT3, OXCT1, SCARB1, C1QTNF1, ALOX5AP, OTC, ELP1, CNBP, SCG2, RNF213, SERPINF1, BEST1, ADM, MACO1, KIF2C, SLC8A1, NFKB1, CORT, TBX3, MEOX2, LEFTY2, MAP3K7CL, ST8SIA4, SMAD7, ADAM10,
WNT11, ZNF484, ITPK1, TNC, PPARD, IL12B, FUT3, NBL1, HNRNPUL1, ELMO1, MT-CO1, EHMT1, NLRP12, IL1A, HBG2, CHD1, ADRB3, STAT3, IFNB1, GUCA1B, GUK1, MMP23B, KIF2B, BCHE, PSMD9,
KLHL3, PARL, PECAM1, VIM, ERLIN1, PPIA, AGTR1, HSPA14, CYP1A2, LEP, PFKL, RERE, SLC19A1, NAMPT, DHCR7, F11R, PLA2G5, CD14, FBN2, BRCA1, TLR3, GJB2, IMPACT, HJV, PTPRN2,
PIK3CG, TFPI, HEATR6, CTLA4, CCL5, ADRB2, CYP3A4, HOXA1, PIK3CA, WDR5, HMGCR, F3, SREBF1, AP1S2, CHIT1, SOX9, PLCD3, CHRDL1, SUV39H1, MLXIP, CSF1, ITGA2, HAND2, EPO, C12orf43,
DDAH2, IL4, NR2F2, SORBS3, TREML4, KMT2D, IFNG, MIF, CR1L, FGF2, FABP3, PIK3CB, CALM3, SLC2A6, ANGPTL3, MMP14, IL23R, MMP3, CCL18, ZC3HC1, ENTREP1, UCP1, TXNIP, IL17A, P2RY12,
CD86, KLF4, PKD1, TMEM231, SPESP1, AP2A2, SPARC, NODAL, SLC5A2, RAF1, CTSB, GATA4, PTX3, BTD, ITGA2B, S100A8, CP, NPPB, ENPP1, HLA-DRB1, ADAR, CABCOCO1, CEL, NFATC1, CFDP1,
CNDP1, BACH2, NOTCH1, TNFRSF11A, C1QTNF9, BECN1, LRP8, KALRN, NQO1, FCGR2B, ADAMTS13, KAT2B, KLF2, SEMA3D, ROPN1L, PARP1, HSPA5, XPR1, SERPINA1, ING1, PTPN11, APOE, NR3C1, ACAD10, CXCL16,
MYB, PTPRC, METRN, ACTA2, ATXN2L, MTTP, ASZ1, EDN1, SLC22A1, MAFB, PTGS1, PLXNA1, ARG1, GALNT7, ITPR1, RNF123, KIF6, TFR2, CYP2D6, XKR6, B2M, PTPN22, PNN, FIGN, MMP12,
FLVCR1, CAD, MFGE8, KDM6A, LIPA, OSM, SOD2, SOSTDC1, CTSS, S100A12, ZNF606, AKT1, MTRR, PMAIP1, FOLH1, KCNQ1, SIGLEC1, PCIF1, HMGA1, MTHFD1, MTAP, CYP2C19, CFH, CXCL8, PLPP3,
IL23A, ZCCHC8, ANGPT2, HHEX, CES1, ABCG2, DICER1, IRX4, DAB2IP, CXCR1, TGFBR2, KCNK5, GJA4, ACE, NOS1, NUP188, FGG, HABP2, TCF7L2, SOAT1, SEMA5B, SRGN, NLRP3, TCF15, ZSCAN31,
IFNL3, F7, THADA, LPA, MOK, TBX2, VPS51, RNLS, AHSG, IFNA13, SULT1E1, GRK4, VKORC1, DARS1, IRX1, USF1, INTS4, MBL2, RCBTB1, FBN1, PDIA2, BCL2A1, ACACB, MSRA, CTF1,
GDF15, CPB2, ARPP21, RPN1, HPGDS, TSHZ1, ANGPT1, FADS2, BMP6, GGT1, REN, SORT1, SLC30A8, ABCG5, ADTRP, MMP2, GATA2, HMOX1, HSPA8, TNFSF14, CYP3A5, ZPR1, EGFR, COMMD3-BMI1, CASQ2,
SOD3, SLC26A4, GSTM2, HOXC9, MARK2, GSTK1, SENP2, IL1RAP, TIMP4, PCYT1A, UBC, RAPSN, NTN1, CD34, JAK2, MRAS, NUTF2, CHD4, APLN, KLF14, MBD2, GAD1, MTHFR, HAMP, ANP32B,
AZGP1, CYP1A1, PLA2G2D, GMCL1, SIRT1, TREM1, NEU3, NAT2, RXRA, CAMP, ENHO, ACP5, GNB3, NREP, HPSE2, MYD88, NPPA, PLA2G1B, ARL15, CPA4, VCAM1, EPRS1, ADIPOR1, MLX, STIM1,
DEFA1B, SYT1, APOA2, COL6A1, SHH, BDNF, TRIB3, AMH, CYP17A1, XRCC1, FGF23, FCGR2C, SFTA2, LTBP1, GHR, OR10A4, MPHOSPH6, CXCR4, HNF1A, TNFRSF6B, FLNA, PLCG1, WDHD1, PLA2G10, CEBPE,
AGTR2, RPH3A, MON2, A1CF, THBS1, CYP19A1, SRSF2, SRPX, CST3, TLR2, BTBD8, PTPRA, STN1, LRPAP1, MMP9, SAA1, HSPA1A, MEFV, B4GALT1, SLC22A3, CD44, PDCD4, KDR, FXN, GCH1,
PROC, COL11A2, FCGR2A, SMG6, SRGAP3, FGF21, CD46, GALNT4, NPPC, SELL, INSIG2, PTEN, PF4V1, MESP1, C16orf82, SUB1, HPSE, MAP1LC3A, STAT5B, CYP2J2, HLA-A, CDKN2B, CUBN, SLC39A8, SELENOP,
TOMM40, SMARCA2, GCOM1, HSPB1, EBP, SMC3, KDM1A, SH3BGR, INSR, LPL, ABCA1, CYP4F2, FEN1, SETD2, FLOT2, IGF2BP2, NUCLEOLIN, NFKBIA, MORF4L1, CCL21, NOS3, SCGB1A1, ABCC6, TTR, CHDH,
CTSD, HAP1, P2RY1, TTC39B, SP6, TAGLN, PAPPA, NHS, OPRM1, BAX, HAVCR1, LDB2, GHRL, LGALS2, VASP, JPH3, FCAR, GSR, NTRK3, SOD1, GALNT2, HSPA2, MADD, CBS, LGALS3,
GUSB, OFD1, SELE, BUD13, PPBP, SIRT6, MKKS, OPA1, SMAD3, IDO1, NKX2-5, PIGF, TNFRSF1A, SLC9A3, HSD11B1, F2RL3, PON3, TMEM170A, PRKAA1, PHACTR1, CYP2C18, SMARCA4, TRAF6, TBX5, PLA2G7,
ARID5B, GDF2, UBE2Z, XPO5, ABRAXAS2, CRISPLD1, BMAL1, CSRP1, DNM2, DTNA, S100B, NOD2, HGF, SFTPD, ALOX15, NECTIN1, CXCL5, SLCO1B1, APOD, DCLRE1C, SLC30A3, OGG1, TLR7, PTAFR, CAV1,
ERCC1, SPAAR, IL18, HFE, ATP2B1, TP53, APOA5, SI, CCHCR1, TNNI3, MYL12B, NR1H3, KIF9, LDLR, PROS1, LIPG, MUSK, STS, PIK3CD, FBXW7, ESR2, DGKK, ANKS1A, TERT, CALM2,
SYK, RBP4, OPN4, KCTD10, LHFPL3, GJA5, GOT2, LRRC3B, BMP2, IL32, FADS1, AGXT2, IL17F, GPER1, CLU, HSPE1, NFKBIZ, INSIG1, LMAN1, ULK4, PLA2G2A, ST14, DUOX1, MAPK3, GCG,
IL1B, TRAFD1, SARNP, COL3A1, JAZF1, NR3C2, POLR3B, PLA2G6, DAAM1, PLTP, GPD1L, FABP4, CTRB1, ATP5PF, F13A1, BTN3A3, SLC17A3, APOM, PROM1, SUMO1, ACAT1, MEF2A, CDH23, VEGFA, C1QTNF3,
GPSM3, FAS, ABCB1, SELENBP1, ASXL1, ASGR1, IL17RA, CRIP1, CASP1, IL16, PCSK6, CITED2, SLC17A4, ADAMTS7, TBX1, TFAP2B, CAPN10, SUGP1, NPR3, CYP2E1, HNF4A, CXCR2, CERS1, MAPK8, POC1A,
POTEF, LIPC, PRKCH, PDE4D, PPP1R12B, IL2, F8, IRF6, CD93, ADORA3, DGCR8, KLK1, ARHGEF7, FOS, ABCG8, IL15, VANGL2, GALNT3, PLEKHA7, FAM114A1, ABCG1, NLN, PCDH8, AMPD1, SRRM4,
MRPL28, ANXA1, HEY2, GDF10, GCA, TNFRSF9, AK3, ACVR1, TMPRSS13, LAMP2, DPEP3, IL33R, TIMP2, GMCL2, SAP130, YWHAZ, RAD50, ACTG1, PDGFA, ALDH2, PDGFD, TLR4, HAS2, NBAS, APC,
CLOCK, MAS1, F5, CD59, CAPG, ADAM17, ZNF165, GLP2R, NTRK2, RPSA, NUCB2, CAMK2N1, RASGRF2, IFNA1, PTGS2, DLEU7, ADIPOQ, POLK, HSPG2, ATXN2, TGM2, PSRC1, TPM1, TRPC3, TRAF5,
ETS2, APPL1, CD163, FLAD1, ID2, C3, TNF, JAG1, CD28, SERPINB2, CDH2, FOXP3, ASCC1, CCN1, FABP1, STARD7, SPINK1, DAND5, TIMD4, CD36, SCAND3, ACE2, PTH, EPAS1, DKK3,
ADH1C, NPY, NANOS3, AKT3, APLNR, PCSK9, UTS2, PC, HLA-DQB1, TAC1, NPC1L1, CALM1, FILIP1L, APOL1, EDNRA, ISYNA1, NUP98, GDF1, HSPB2, CARMIL1, FOXP1, NPC1, IRF3, MVK, PRORP,
HSPD1, ABO
